LHX5 (LIM homeobox 5)
Homo sapiens, ChEA3 tissue library, adipose

Content: genes co-expressed with the factor in samples of this tissue

Co-expressed genes (300):
LY6G6C, KRTAP4-1, KRTAP9-2, MC3R, ACNATP, KRTAP10-1, CICP8, KRTAP2-4, DCAF4L2, KRTAP4-2, KRTAP3-3, DUOXA2, KRTAP9-4, SPRR4, CTD-2105E13.6, KRTAP4-8, KRTAP10-4, RPS12P27, S100A7, KRTAP9-3, KRTAP4-5, EXOGP1, AC037482.2, KRTAP4-4, KRTAP2-2,
KRTAP19-1, KRTAP9-9, VN2R9P, CTSLP4, KRTAP4-6, KRTAP4-12, OR1L6, KRTAP1-3, KRTAP10-3, KRTAP17-1, RP11-332P22.2, PGLYRP4, GS1-388B5.3, OR8Q1P, KRTAP10-7, XXBAC-BPG34I8.3, ATP12A, KRTAP8-1, SPRR1B, RP1-212G6.4, KRTAP9-8, CWH43, KRTAP2-1, OR51C1, UBTFL7,
KRTAP4-9, OR10K1, KRTAP11-1, MTND1P2, GPR119, KRTAP5-3, OR56A4, SLC9A3P2, VN1R21P, DGAT2L6, KRTAP3-2, SPATA16, OR10Q2P, PABPC1P6, KAAG1, CABYRP1, CTC-459F4.7, TCHH, KRTDAP, KRTAP16-1, MRRFP1, OR2T32P, TEX13D, CT476828.20, S100A7A,
RP11-598O8.1, SACK1B, LPA, KRTAP4-11, OR7E7P, CST6, RP11-84O12.2, XAGE1B, FEZF1, RPS3AP50, OR8H2, PLA2G2F, OR5B19P, KRT83, SPRR2A, TMPRSS11E, USP17L16P, OR8B2, KRTAP4-7, OR5AR1, MUCL3, CALML5, AP001425.14, VN1R31P, Z95114.7,
PAGE5, RP11-362I1.2, GJB3, DRD5P1, FRG2HP, RP11-75A9.1, GJB6, SEC14L6, MTND1P24, TMEM63C, GOLGA6L6, OR51A8P, RP11-56P9.5, VRTN, CASP14, GOLGA6C, OR9G3P, KRTAP4-3, MTND6P14, OR6C69P, OR2T2, CUBNP1, OR8I2, AC023128.2, CHAT,
FRG2EP, AC007390.4, MUC7, FLG2, RP5-1121H13.1, OR51Q1, OR7E129P, KRTAP10-8, OR5BB1P, E2F4P1, XXBAC-BPGBPG24O18.1, USP17L23, RPL12P36, AC018717.2, PGLYRP2, KRTAP3-1, RSPH10B, ATP6V0CP1, KRTAP10-12, OR2W2P, OR8D1, MTND5P19, RP11-73B2.3, OR52A1, KRTAP19-3,
CYP4F8, RANP7, AC004074.4, RP4-724P12.2, B3GALT5, LRRK1, KRT17P4, PABPC1P13, MUC12, CDK5R2, FGD5P1, RP11-507K13.4, MTND6P10, RP1-276J11.3, KRTAP10-10, OR7E122P, ZFHX2, KRTAP10-5, USP17L2, PIP, OR11K2P, KLK15, AC092646.1, PSMC1P4, OR4D2,
AC009299.4, PRAMEF20, SCN2B, MTCO1P1, PLEKHD1, ROPN1B, SLC7A15P, AC073091.2, SPATA31A3, GOLGA6L1, PRR20C, SSX4, SSX4B, CYP2B6, RP11-68E19.1, CATSPERG, KRTAP19-5, OR2AG2, PLEKHS1, CAPN13, LALBA, RP11-162G10.1, OR14I1, PRR20A, PRR20B,
PRR20D, PRR20E, OR51A3P, ATXN3, PCSK5, SRRM1P3, ABC13-47488600E17.1, GABRP, AC130464.1, DNAJB8, C10orf71, MTHFD2P4, RP11-820K3.3, POU3F4, OR2T3, REXO1L1P, AL356289.1, RP11-1023L17.2, HAP1, OR5M7P, RP11-639F1.3, KIR3DL3, SPMAP2, KRT42P, DSG3,
MTCYBP29, MORC4, SDK2, MROH7, OR2AT4, OR2T7, CST5, AC105339.1, RP11-255B23.1, HMGB4, VN1R66P, HHLA2, MUC4, RP11-552O4.2, KRTAP5-5, OTOG, OR4D5, MUC17, ZDHHC22, C16orf96, RP11-404K5.2, ONECUT1, OR51P1P, MUC3A, TMEM45A,
TMEM91, CSTP1, OR10J3, KCNJ9, OR10C1, CFAP74, SRRM4, PCDH11X, OR6Y1, GPR101, IGFN1, AC069542.1, ASIC4, KIR2DP1, SCGB3A2, RP11-432M8.5, NACAP6, GOLGA6D, DBF4B, ASS1P12, DMBX1, RP11-325O24.5, MOG, PRR21, CLNK,
RP11-240B13.2, MUC6, TNS4, ELSPBP1, MPIG6B, STRC, POU2AF1, UPB1, SPACA6, CYP2A13, OR10H5, C19orf84, CALB1, HMGB1P39, VAX1, GABRQ, BLOC1S6, KLK10, RP11-748H22.2, BRI3P1, B3GNT6, XAGE1A, CACNG8, OR2B11, HHLA1
